Foregut cell, Endoderm
Mus musculus, CellMarker 2.0

Papers: Single-cell patterning and axis characterization in the murine and human definitive endoderm. Cell research 2020 (PMID 33106598)
Tissue: Endoderm
Condition: normal

Marker genes (2):
- Has2 (hyaluronan synthase 2): experiment (PMID 33106598)
- Pax9 (paired box 9): experiment (PMID 33106598)
